Gene list: TG(18:4(6Z,9Z,12Z,15Z)/22:5(4Z,7Z,10Z,13Z,16Z)/20:4(8Z,11Z,14Z,17Z))
Species: Homo sapiens
Database: Harmonizome dataset HMDB Metabolites of Enzymes
Link: http://www.hmdb.ca/metabolites/HMDB55490
Set type: metabolite
Association: protein-metabolite associations by manual literature curation
Measurement: association by literature curation

Genes (34):
CEL, MGLL, PLB1, P4HB, CES1, LIPF, LPL, APOC3, APOE, CD36, LIPA, CPT1A, APOB, DGAT2, CETP, CPT2, PNPLA3, CPT1B, MTTP, MOGAT2, SLC27A1, APOA4, PNLIP, PNLIPRP2, MOGAT1,
DGAT1, PNPLA4, APOA1, PNLIPRP1, LIPG, LIPC, APOA5, MOGAT3, LIPE
